ZNF354B (zinc finger protein 354B)
Homo sapiens, ChEA3, GTEx co-expression library

Content: the 300 genes whose expression follows the factor's most closely across GTEx samples

Co-expressed genes (300):
PRP4K, FNBP4, CREBZF, GATAD1, CCNL2, UHRF2, SRSF4, CCDC50, ZNF343, ZKSCAN8, RBM25, PAXBP1, SRSF11, SMAD4, NPHP3, SENP6, ZNF347, ZNF558, MYSM1, DDA1, DDX39B, VPS54, MAML1, PRPF3, U2SURP,
ACOT8, MRPL28, CLK1, ATP6V1F, NKTR, MSANTD2, PNISR, ASXL1, ZBED5, CCNT2, NSMCE4A, ZNF12, PHIP, RBM39, SUN1, PML, PHC3, SETD5, DVL3, BCLAF1, ARGLU1, METTL3, PRPF39, TAF1, GET3,
SREK1, FUBP1, SF3B1, TTC17, UBE2M, TCF7L1, UBE2G2, ARHGAP29, WDR11, LATS1, NACC1, GARRE1, MED23, CPSF6, SMAD5, KHDC4, MON2, RBM5, ZNF841, ZBTB8A, INO80D, RNPC3, ZNF514, EIPR1, HNRNPDL,
PTRHD1, SMC5, RBMX, SENP7, FHIP2B, BTBD9, TIAL1, NUP54, MTR, HIPK3, SRSF1, ZNF160, ZNF354C, ZRANB2, NAA38, CTDSPL2, OGT, MIEN1, SPRY1, CEP95, CDK13, AHSA2P, CCAR1, ZNF791, TIA1,
UBE2Q2P1, TTC14, RYK, ADGRL4, ZNF655, ZNF783, ZNF251, ZNF678, PPP6R3, SH3BP5-AS1, PAN3, DENND6A, MAN2C1, LSM8, TNS2, LAMA5, TXNL4A, ZC3H11A, ANKRD10, NUP160, ZNF662, ZNF548, DESI1, TRMT13, DTWD1,
HAUS3, ZNF449, KLF16, SOS1, ZNF496, CDK5, FIBP, ZNF300, HDAC7, KATNB1, DICER1, CGGBP1, SLC12A4, DENND4C, TGFBR2, ELOB, LAGE3, ZC3H7A, HGSNAT, DIPK2B, RBMS3, RNF217, PNN, SRRM1, ZFAND1,
CTDSP2, SNTB2, LSM4, ATP6V1D, PIBF1, CINP, PSMA3-AS1, ADCY4, ZNF280D, ANKRA2, ATP6V0C, SDHAP1, GON4L, MYO1C, SHPRH, SP3, CENPC, MMRN2, GSK3A, ZNF136, PHF3, ODF2L, ANKRD49, FAM241A, CEP44,
PINK1, TRIM52, PRKAA1, ATF4, KHNYN, WDR33, DMTF1, LZTS2, TMEM255B, WDR27, TLL1, SRSF7, PFDN6, HNRNPH1, ZNF266, LIMA1, YTHDC2, CSAD, ZNF333, KRIT1, ERI3, EMSY, NFATC4, ZCCHC8, GABPA,
N4BP2L2, HSPBP1, GHITM, FGFR1, LUC7L2, GFOD3P, TTC1, UBL5, METTL17, STK32C, ZFC3H1, ZNF83, MED12, ZNF140, PKP4-AS1, REV1, CCM2, ICE2, RBM6, CHD9, AGAP6, ABCD4, SRSF3, TSPAN4, CCDC66,
BMP1, TBC1D2B, PTAR1, AFF1, TARDBP, PRR7, FGF10, PIGL, ATP6V0D1, CLPTM1, GTF2IRD2B, MED13L, EBF1, SPICE1, DIDO1, ZNF207, UBL7, ZNF559, ATF7, EVI5L, CLK2, ZNF665, RPS6KB1, ZMAT2, ALG13,
PTPN12, FUNDC1, TRMT10B, SRSF5, SPATA2, NEDD8, WSB2, EPC1, DNAJC7, EIF3E, TAF1C, ARHGAP6, NIPBL, COMMD9, ZNF767P, PEAR1, ARNT, RBPMS, PBRM1, TENT4A, TGFBR3, PPIG, UROS, TRAPPC1, FGF10-AS1,
THOC2, NOL8, SNX9, RABIF, ZNF384, TACC1, POLI, EVC2, LANCL2, GPR27, CMC2, NFAT5, SRRM2, PDE6D, ZNF345, ZMYM1, PIN1, NR2C1, AP1S1, PHF2, SON, DDX17, ARHGEF15, FAM76B, CBLB
